defense response to bacterium
Xenopus tropicalis, Gene Ontology annotations

Reactions triggered in response to the presence of a bacterium that act to protect the cell or organism.

Identifier: GO:0042742
Synonyms: defence response to bacteria; defence response to bacterium; defense response to bacteria
Parent terms: is a defense response; is a response to bacterium
Child terms with annotated genes: antibacterial humoral response (11); defense response to Gram-negative bacterium (6); defense response to Gram-positive bacterium (9)
Aspect: biological process
Evidence codes: IBA biological aspect of ancestor; IEA electronic annotation

Genes annotated directly: acts upstream of or within, IEA (6):
- duox1 (dual oxidase 1)
- duox2 (dual oxidase 2)
- leap2 (liver expressed antimicrobial peptide 2)
- LOC116406903 (liver-expressed antimicrobial peptide 2-like)
- rab14 (RAB14, member RAS oncogene family)
- ripk2 (receptor interacting serine/threonine kinase 2)

Genes annotated directly: involved in, IBA (7):
nod1, mpo, epx, chga, LOC116406436, naip, nlrc4

Further genes annotated to more specific terms (25):
bpi bpi.4 bpi5 bpil h2bc11 h2bc12 h2bc21 LOC100135349 LOC100145779 LOC100485630 LOC100498553 LOC101731067 LOC116407591 LOC116410826 LOC116410827 LOC116411635 lyg2 myd88 pglyrp1 pglyrp1l pglyrp2 ppp1r11 rnase4 tnfrsf14 XB5734592
